Disease: solitary median maxillary central incisor syndrome
Species: Homo sapiens
Database: GenCC gene-disease validity submissions
Identifier: MONDO:0007819

Genes (1):
- SHH (sonic hedgehog signaling molecule): moderate (autosomal dominant, Ambry Genetics); definitive (autosomal dominant, G2P)
